# Macrophage, Lung, Non-small cell lung cancer

Organism: Homo sapiens
Source: CellMarker 2.0
Tissue: Lung
Condition: Non-small cell lung cancer

Marker genes (1):
- CD163 (CD163 molecule): experiment (PMID 34339045)

Cell Ontology: CL:0000235
Papers: Infiltration of NK and plasma cells is associated with a distinct immune subset in non-small cell lung cancer. The Journal of pathology 2021 (PMID 34339045)
